# sodium ion transmembrane transporter activity

Organism: Gallus gallus
Source: Gene Ontology annotations
Aspect: molecular function
Evidence codes: IBA biological aspect of ancestor; IEA electronic annotation; ISS sequence or structural similarity

Enables the transfer of sodium ions (Na+) from one side of a membrane to the other.

Genes annotated directly (4):
- SCNN1G (sodium channel epithelial 1 gamma subunit): contributes to, IEA
- SCNN1B (sodium channel epithelial 1 beta subunit): contributes to, IEA
- SCNN1A (sodium channel epithelial 1 alpha subunit): contributes to, ISS
- CNNM4 (cyclin and CBS domain divalent metal cation transport mediator 4): enables, IBA; IEA

Genes annotated directly: enables, IEA (5):
- SLC4A8 (solute carrier family 4 member 8)
- SLC12A3 (solute carrier family 12 member 3)
- SLC4A7 (solute carrier family 4 member 7)
- SLC4A10 (solute carrier family 4 member 10)
- SLC23A1 (solute carrier family 23 member 1)

Further genes annotated to more specific terms (126):
A0A8V0X7R9, A0A8V0Z2H4, A0A8V1A1B4, ASIC1, ASIC1L, ASIC2, ASIC4, ASIC5, ATP12A, ATP1A1, ATP1A2, ATP1A3, ATP1B1, CACNA1B, CACNA1F, CACNA1G, CACNA1S, CATSPER4, CHP1, COX16, GRIK1, GRIK3, GRIK4, GRIN1, HCN1,
HCN2, HCN4, KCNK3, KCNK7, KCNK9, LOC100859837, LOC112530906, LOC112533511, LOC395944, LOC422276, LOC428094, LOC428322, MFSD2A, NALCN, P2RX7, PKD2L1, SCN11A, SCN1A, SCN2A, SCN3A, SCN4A, SCN4B, SCN5A, SCN8A, SCN9A,
SCNN1D, SLC10A1, SLC10A2, SLC10A4, SLC12A1, SLC12A2, SLC13A1, SLC13A2, SLC13A3, SLC13A4, SLC13A5, SLC17A8, SLC18A2, SLC1A1, SLC1A2, SLC1A3, SLC1A7, SLC20A1, SLC20A2, SLC24A1, SLC24A2, SLC24A3, SLC24A4, SLC24A5, SLC28A2,
SLC28A3, SLC29A1, SLC34A1, SLC34A2, SLC38A2, SLC38A4, SLC41A1, SLC41A3, SLC4A11, SLC4A4, SLC4A5, SLC4A9, SLC5A1, SLC5A10, SLC5A12, SLC5A3, SLC5A5, SLC5A6, SLC5A7, SLC5A8, SLC5A9, SLC6A1, SLC6A11, SLC6A12, SLC6A13,
SLC6A14, SLC6A15, SLC6A18, SLC6A2, SLC6A20, SLC6A4, SLC6A6, SLC6A8, SLC6A9, SLC8A1, SLC8A2, SLC8B1, SLC9A1, SLC9A2, SLC9A3, SLC9A4, SLC9A5, SLC9A6, SLC9A7, SLC9A8, SLC9A9, TMEM43, TPCN2, TPCN3, TRPM5,
TRPV3

Identifier: GO:0015081
Synonyms: sodium transporter activity
Parent terms: is a metal ion transmembrane transporter activity
Child terms with annotated genes: sodium channel activity (44); calcium:sodium antiporter activity (10); P-type sodium transporter activity (5); solute:sodium symporter activity (62); sodium:proton antiporter activity (11); magnesium:sodium antiporter activity (2); sodium,bicarbonate:chloride antiporter activity (3)
